Gene set: TUBB4B
Species: Homo sapiens
Database: Harmonizome dataset Pathway Commons Protein-Protein Interactions
Description: tubulin, beta 4B class IVb.  (NCBI Entrez Gene Database, 10383)
Link: http://www.ncbi.nlm.nih.gov/gene/10383
Set type: interacting protein
Association: protein-protein associations from low-throughput or high-throughput protein-protein interaction data
Measurement: association by data aggregation

Genes (2522):
SEC24A, VPS36, ARF6, SART3, ELOC, SEC31A, H2AC1, HIP1, KRT2, RUVBL2, H2AC7, RPSA, DCD, MAP3K14, NAP1L1, MYCBP, POLD1, SMARCE1, TRUB1, RPS7, CPSF1, PSMD4, GNAI1, RPLP0, KANK2,
DDX3Y, SPTLC2, KRT8, DLST, ATP5ME, TOX4, MCM2, TUBAL3, DDX6, RPL34, BCLAF1, GNPAT, PRCC, CTNND1, EIF4H, FERMT2, TTBK2, LETM1, ANK2, SETX, STAT3, TRIP12, HBG1, YWHAQ, CDK12,
AP3B1, ATP5F1B, UBL4A, POFUT2, VAMP3, RPS15, MRPL17, ATG4B, PTBP1, DNAJC11, PRKAG1, MVP, FOXK2, ELOB, FKBP4, MED16, PPP2R1A, ARFIP1, ALDH9A1, ARHGEF12, HSPA12A, GMPPA, SMYD3, PARVA, CNDP2,
MAP1LC3B, TMOD3, ZCCHC8, TIMM13, VTN, CBL, ITCH, PNP, DSG4, NR2C2, SRSF9, CS, YAE1, DDB1, MRPS34, FEN1, TNK2, EMD, U2AF2, H1-1, PSMD9, RPS2, AGK, PDE4DIP, DAGLB,
FLOT1, CYP51A1, VRK1, ATP2B4, PHB1, PTBP3, JAK1, MRPL43, MED17, RPS3, GABARAPL2, OTUB1, KANSL1, ALDOA, BROX, CCM2L, PPP3CB, TMEM161A, SPAG5, THOC1, CKAP4, RANGAP1, PDCD6IP, RIF1, RPL12,
PMVK, ITGB1, SRPK2, IDI1, SREK1, EIF4A2, PHKA2, H1-3, HSPA8, NCOA7, POLE, HSPB1, TMED10, DHX30, IDH2, C18orf32, RPS10P5, SCAP, RPS8, RPS28, PRKAR2B, PRKCD, CUL4A, FUS, MTX1,
XRCC5, CCT3, POLR2H, OCRL, USO1, MAD2L1, SPRR2D, HLTF, FLNB, AAK1, IMMT, SND1, DCPH1, PRXL2A, DTD1, VBP1, CLPTM1, PRKG1, FANCI, RAC1, PGAM1, PEX1, RPL26, PPP3R1, ZC3HAV1L,
OXCT1, DKC1, KRT14, HAUS7, H2BC13, BRD4, CTNNA1, NF1, AAMP, EIF3K, F8, PIK3C2A, RNF32-DT, KRT33B, TRMT1L, ORC3, PKN1, FAR1, U2AF1, ACTR2, CDC42, PSMA6, CCNB1, MTA3, YWHAH,
ACAT1, MTREX, PCBP2, FSCN1, SEC61B, FKBP1A, AQR, COPE, TKT, HDHD5, AP2A1, PDLIM5, RAB8A, AKAP7, SMARCB1, VPS26A, PRKDC, RPS4X, TIAL1, OSGEP, RPS6KB2, RSU1, NKRF, TUBB8, SPINDOC,
NEFH, BTAF1, SCCPDH, MTA1, ETFA, BCKDHA, MYH14, PEX16, POGZ, CAPZA2, TIA1, C1QBP, YBX3, SPEN, SMC2, KIF21A, SERPINH1, KMT2D, SSUH2, USP7, RAD21, APOBEC3C, MAP3K1, GNB2, DHX8,
HSPA4, RASSF5, ACO2, RPL17, CKB, CDK11B, SYK, DSP, RAB5B, RAP1B, YTHDC2, GSTP1, NUP214, H2AC19, DDX20, HUWE1, PPP2R5E, HNRNPF, PDHA1, FANCD2, TRIM21, PSPC1, FKBP8, ITGAV, NUP210,
KARS1, AIRE, DCUN1D1, HIGD1A, ARL8A, RAB14, LTV1, PELO, CYC1, RPL15, EIF3E, POLR2C, TOP2A, RANBP2, FDFT1, HNRNPUL2, KRT80, ATIC, NBR1, KHSRP, ARID1A, TEX10, MRE11, PAK5, PDCD6,
AFG3L2, H1-10, PXN, SMAP2, RDX, RPS15A, GTF2I, MARK3, GIGYF2, TCERG1, SF3B4, KIF4A, NUDT1, EXOC1, RFC5, CPLX1, STRBP, ECT2, DGAT2L7P, PGGT1B, KIF27, PEX19, PSME3, HSPA4L, ARHGEF6,
STAG1, H2BC5, AP2S1, CALM1, HSPA7, PRKAA1, HK2, PRKCB, RBM15, PHGDH, VSIG8, TOP1, STT3B, OAT, LYPLA1, ATP6V1G2, DDX41, RPL7, SMC3, ABCD3, KRT77, TOMM34, RBM22, HSP90B1, NISCH,
TUBB2A, SLC25A1, RCBTB1, KRT6B, RING1, TIMM50, IFIH1, TRAFD1, INPP4B, APMAP, PRKAB1, RECQL4, COPRS, SSB, RFT1, SEC23B, H1-2, AP2B1, PSMD1, CAMKK2, IRAK1, SPIN3, LRRK2, EIF5A2, DRC4,
DNMT1, SCO2, MRPS35, KTI12, EXOSC10, NEK9, ARPC3, H2BC12, SCAMP3, PABPN1, WDR1, RPL26L1, RPL18, VARS1, HDAC5, RPL24, EFTUD2, PCBP1, NDUFS7, ATP5MK, CLTA, H2AC4, ATXN2L, SF3A1, PC,
RAI14, ZNFX1, EMG1, GLO1, HSP90AA1, NDUFAF3, COPA, CAPN1, AKAP1, MYL12B, EPHA3, ALDH18A1, CCAR1, BRD7, UBE2O, TMEM109, MICOS13, FER, HADHB, AFG2A, ERCC6L, GABARAPL1, MGME1, MELK, XPO6,
RPS6KA6, WWP1, NRF1, LPCAT2, SLK, NDUFA5, LARS1, GEMIN6, TIMM10, PDCD10, XRCC6, RAB6A, MED26, TUT4, SMARCA4, SRPX, NONO, MDN1, ANXA2, CAPZA1, FAM151B, GMDS, GUCY2F, TNFAIP2, ACD,
SF3B2, ELP1, TGM1, AKAP5, RPL27A, SRP19, GMPS, DOK7, DHX15, POLR2A, SPECC1L, RFC2, DHX9, H2BC17, H2AC13, PCYOX1, HTATSF1, NIBAN2, C10orf90, DDX24, NACC1, MYO1B, WDR5, SOS1, TBKBP1,
KRT85, TUBA4B, TUBB3, CCT4, DAD1, DLD, FERMT1, ALDH2, CERS1, FLG2, CEP250, VDAC3, MYH9, TXN, DAPK3, YME1L1, PGD, TUBGCP2, PSMA2, MOV10, STK33, ATP5F1A, ACSL3, L1RE1, SRRM1,
SSR3, SPIN1, RPL22, ACACA, MORF4L1, RPL30, SGO2, RPS18, CTSH, TNPO1, PSMD13, KDELR2, SEPTIN9, TPM2, SKA2, H2AZ2, CDK5, PTOV1, SSRP1, SNX3, ANXA11, USP39, CPSF7, SRSF4, CYB5B,
PSMC5, CHCHD2, DHX29, DDA1, EEFSEC, PTPN1, RNMT, PIN1, DBT, ALDH3A2, KRT27, SGPL1, LLGL1, CAPG, PPM1A, LRRC40, SMARCA5, SLC25A22, PAIP2, SPRR2G, MARK1, TM9SF4, SNW1, EEF1A2, NME2P1,
LENG9, DDX46, TENM3, GOLGA2, PDIA3, RBM34, GABARAP, CMBL, LGMN, MAP1B, DHX57, CHUK, BCL7C, MATR3, LYZ, HSPBP1, RAB33B, CHD3, ESD, PTRH2, ARG1, PCF11, SLIRP, HRNR, RPL32,
IGF2R, CDC42EP1, GTF3C2, RAB10, HNRNPK, CSTF3, LTN1, PYGB, ELAVL1, GEMIN5, PSMB6, KRT24, PRKCZ, PSD4, ACOX1, CDK11A, MED29, NDUFS3, LRRFIP2, ATP5PO, NIP7, HNRNPAB, PPP1CC, SET, ITPR3,
SERPINB12, ATG7, CALB1, RPL18A, ISYNA1, PTPN23, MCCC2, PGAM2, PICALM, IRS4, EWSR1, EIF3F, PIKFYVE, MYH10, EEF1D, ALB, GDI2, TUBB2B, FLCN, ATG3, CNN3, LRRK1, RBM12, ANXA4, ARHGAP17,
PRPF40A, TUBA3E, PFKL, TANC2, H2BC26, GYG1, SYNJ2BP, CNTNAP2, HMGA1, RDH13, PEX3, NUDT21, GEMIN4, THBS1, RPS27L, NHERF1, BAG4, ERLIN2, ACADM, ASB17, LCP1, STMN4, EIF4G2, MAPK8, SNX2,
PRPF38B, SFPQ, LIMA1, HMGB1, HNRNPH1, PABPC3, GIGYF1, SOCS6, ANAPC7, PPP1R12A, USP19, TTC9C, SYMPK, RALY, PGAM5, AMPD1, SENP3, TMC1, CCT6A, TTC1, UBE3B, EIF3B, VAV2, DIDO1, ACIN1,
PRCP, GNB4, PTS, GSN, GRWD1, VAT1, RFC4, PPA1, PSMG2, LSM3, IGHM, MED20, CBLB, GSTK1, NEXN, BASP1, DDX21, FLOT2, ATG16L1, GNL3, SPRR2E, ITGA5, PPP2R2B, OTUD4, VPS54,
H2AC20, POLR1C, GTF3C1, OPA1, OSBPL8, KNL1, PSIP1, CKAP5, PPP1CB, AKAP11, KRT15, DOCK7, RPL10A, CDC16, GNAI3, STK24, POLR1A, DHRS4, SNRPF, EXOC5, RAB4A, TSR1, RAP2B, CLPP, PKLR,
RSL1D1, SERBP1, ARHGEF11, RUVBL1, THOC2, GSDME, SUPV3L1, RPS26, ELF2, SQSTM1, DDX4, ERC2, CALCOCO2, CTPS1, LRBA, TMED1, KHDRBS1, TM9SF2, H2AX, RPL23, DDX42, CAPRIN1, POLR2E, TSLIG3A, LIMS1,
CELF2, CSTA, RNF17, KRT18, VAMP2, RPS6KA1, SARS1, UBE3C, IGKV1-5, SERPINB13, CSNK2A2, GNB1L, CAD, RPS9, EIF3CL, SERPINB4, TUBA1C, VIM, PARP4, VAPB, PSMD12, SMURF2, NFIC, GTPBP1, EIF4EBP3,
KIF2C, PIK3R1, TPR, WDR36, PCM1, SFXN1, AKAP8, HBZ, PDHB, SLC25A3, YTHDF2, EPS15, BCAP31, MBD3, LMAN1, MED24, DHRS7B, PFN1, HNRNPUL1, GNAS, TUBB6, SYNE1, DIMT1, NAPG, STOML2,
UPF1, HSPA1B, SNX12, KLB, SRSF1, SNRPA1, UBE2V1, ACTN1, SRI, KRT9, DECR1, SRM, MCM6, TLN2, UTP18, EIF2S1, PDCD5, CHCHD4, VAV3, MRPS11, NOP2, COA6, BLVRB, STXBP1, MRPS28,
ARF1, AKR7A2, NQO2, CSTF1, TAF5L, MAD1L1, ADRM1, TRHDE, ILF3, LARP4B, ACTR1A, SLC25A18, F7, CBS, APEX1, MRPS22, ANKHD1, PABPC1, RPL38, IPO9, RBM45, TP53, DENND3, CEP290, BLM,
PSMC3, AKAP8L, SLC3A2, VHL, NUMA1, STAG2, EEF1G, TSLIG3B, HAT1, LUZP1, TARS1, ARHGAP1, TMEM205, PES1, PTGES2, BRD8, NHP2, MIF, EPPK1, CDC20, CTSD, CORO1C, SCAF8, APOB, KRT16,
NCAPD2, TOMM70, NME1, GALE, EIF3L, RAB11A, CLIC1, UBL5, PIGK, HSD17B10, WDR62, HSP90AB1, HEBP1, SLC25A4, CSK, ANP32B, PRKAG2, SIK3, VPS33A, FKBP5, MYL6, IGF2BP3, RBM14, STMN1, PAWR,
RAC2, R3HCC1, CD59, VCP, TNIK, PTBP2, WDR26, SYN2, SKA3, ACLY, RPS29, CALU, MTHFD2, SPAG17, ACTBL2, SLC16A1, C3, MLH1, GAPDH, BAG6, DDX19A, H2AC21, MAP2K2, STAT2, NAA15,
LBR, H2AC12, KRT3, OPTN, MET, PAXIP1, COPG2, NBN, PRPF6, UBA52, SRPK1, AGO2, PSMD2, LRWD1, RAB1B, SEH1L, NCOR2, MAP7D1, PACS1, HLA-C, PSMA7, RPA1, WDR18, GEMIN2, EBNA1BP2,
NUDT16L1, PIK3R4, DHCR7, NDUFA13, CLNS1A, BRD2, RCC1, FBXO3, SUCLA2, CHLSN, ITGA11, GSTM3, RASSF1, SYNCRIP, RPS3A, AHSA1, RPS20, ENO1, KRT5, HAX1, STRAP, BEND5, ABCF1, XRN2, CTSA,
CDC27, HTT, TOMM22, TUBGCP3, GGH, KRT1, MCCC1, UGDH, UMPS, CUL1, LMAN2, TMPO, LMBR1, RFX5, TRAP1, DDR1, AGO4, RPL13, MLKL, CHMP4B, PGRMC1, PRPF19, EIF2AK2, SVOPL, STK3,
CDK13, SEC16A, RPA3, RPS12, GCDH, SLC2A1, STAT1, VTA1, CLTCL1, CNOT10, CNOT3, UBD, CHERP, DSC1, SLC25A33, MCM3, TINF2, SNRPD2, PNN, PSMA1, SRSF10, CPSF6, ACTG1, DCTN2, PABPC4,
KTN1, HNRNPCL1, CSE1L, CAPNS1, DARS1, PALM2AKAP2, PEF1, RRP1, CALML5, DIAPH1, MYLK2, HMGB2, RPN2, PFN2, QKI, ILF2, ATP6V1B2, PIP, ACAD11, RFC1, CPSF3, ACOT8, HNRNPA1, SRRM2, RAP2C,
POLR3D, CHCHD6, IQGAP2, PYCR1, FBXO22, MYO15B, PRKAR1A, DPF2, PUS1, FAM162A, LSM2, RIN2, ASPH, TUBA1B, FUBP3, TIMM44, ENAH, DOCK8, STK38, AFDN, HNRNPA3, AIMP2, CKM, XPO1, TAF15,
RPS25, CLCC1, RBMX, SF1, SIPA1, NAA10, SMARCC2, LANCL1, ACP1, EZH2, CLP1, TAB1, WEE1, FTSJ3, PSMB3, CC2D1A, ARPC2, BAZ1A, STIP1, TRIP13, EEF1A1, SLC25A21, SLC25A12, NSUN2, EIF3G,
HNRNPR, SF3B1, USP9X, ATAD3A, DDX27, PDPK1, SNRPC, LRRC47, G3BP1, NDUFA8, H1-6, MED13L, RACGAP1, XPNPEP3, HADHA, NSUN5, RAB21, NCAPG, NDC80, NCLN, RPS6KA3, TNPO2, MARS1, CACYBP, GALK1,
EIF4B, STOM, AKAP9, CDK2, FBLN1, NUDT3, SEPTIN2, RPL37A, PCP4, PRMT1, ULK3, DOK1, ATP5F1C, ARF4, PPIA, ARGLU1, NDUFAF4, PCNT, PELP1, BUB1, PRKAB2, POTEKP, HYOU1, UBAP2L, LDLRAP1,
ECH1, RPAP3, GRPEL1, DNM1, HSPD1, NCOR1, S100A9, GNA14, GNB3, SNRNP200, POLR1B, BCAS2, RO60, DDX39B, CENPF, ARAP1, S100A11, PSMC4, PSMC6, SRSF11, SYNGR1, VDAC2, PRDX1, MED12, SMCHD1,
SUB1, PNKD, VPS35, MAP2K7, FARSB, MAP3K11, COX6C, TICAM2, PEX13, RAB11FIP5, CTBP2, RARS1, DNAJA3, DGKE, NSF, TAGLN2, S100A8, CDC73, DDX47, NR2F2, RCOR1, DHX16, ABLIM3, HP1BP3, RBMXL2,
MRPS31, SNAP23, CIP2A, FBXO2, NXF1, COPB2, RAD23A, HSPA5, HSP90AA2P, UFL1, CDK6, NUP155, NELFB, RAN, UBE2L3, PI4KA, HBS1L, RRAS2, EEA1, LDHB, TLN1, PSME1, KRTCAP2, PARP1, TUBA3C,
PSMB7, EPS8L2, PCBD1, RPLP2, DST, TUBGCP4, SAMHD1, CHP1, CWC15, EXOC4, AUP1, QPCTL, SUPT4H1, ADAMTSL4, VPS33B, KIF11, TIMM23, PRPF4, DNAJC13, CFL2, VAC14, ENOX2, YBX1, H2BC9, MAT2A,
HDAC2, RPL8, SOCS7, CNN2, SHMT2, RPL21, WRNIP1, HSPA9, RDH11, NDUFS2, PLRG1, ANKAR, CHTOP, PIK3CB, TSG101, NAA38, BYSL, DDX1, RAB35, DNAJA1, KRT6A, EXOSC1, HSPH1, EIF3H, SSBP1,
LSM12, PRH2, PFDN1, COL8A1, RAB1A, CCT8, STON2, H2BC3, RPL4, ISOC1, WDR6, LPCAT1, FIP1L1, CDKN2A, TARDBP, FYCO1, MYL4, EHD4, MTHFD1, SMARCC1, MARCKS, GART, HNRNPH2, MED13, PAK1,
ERAL1, DYNC1H1, GTF2B, NRG1, DTYMK, ACSM3, ECPAS, MRPL19, CD2AP, RCC2, SHROOM3, IK, UNC45A, CPAP, COPS5, SMARCAD1, RPL35A, AGO3, AURKA, RAE1, TAOK2, NIPBL, NDUFA9, EIF2D, RPL7L1,
AFG2B, APBB1IP, EIF2AK4, CDK3, BID, PPM1B, PCK2, RPL36, LASP1, BABAM1, ZNF638, MTA2, CSNK1A1L, CTTN, SLC1A5, ALDH1B1, ZW10, SARNP, AGRN, ACAD9, DLEU1, SPATA24, HNRNPD, PDLIM7, FH,
MYO18A, RAB15, YWHAB, CPOX, JUN, PPP4C, AZI2, DAP3, PPIL1, EIF3M, FERMT3, SUGP2, UBR5, KRT6C, CEPT1, NR2F6, EGFR, MPP2, SRP9, RPS10, AIMP1, ACSL1, CYCS, MPP1, NSMAF,
VCAM1, WDR48, RPS17, RPS21, ACTR3, ZC3HC1, CDKN2AIP, TWF1, TRIM41, PEX5, MED15, ARHGAP21, PARVB, PFDN6, SAFB2, KRT13, DYNC1I2, ACSL4, H2BC14, VPS45, PFDN5, RPS27, SCG2, TERF1, SCFD1,
ACTG2, PFDN2, WDR77, RPS16, VCL, SV2A, DDAH1, HDAC1, EPRS1, SRSF3, PFKM, MED4, HNRNPU, LAMP1, PIK3R2, USP10, PSMG1, ARNT, GSTM1, PCID2, MED8, TANK, SLC7A5, SNRPG, POLDIP2,
NDUFS1, TCEAL1, ASAH1, SSR4, APRT, CDC37, UPF2, RNH1, DCTN1, ATXN10, KRT71, SRSF2, HNRNPL, UBE2C, STAU1, FUBP1, CEP76, EIF5A, CDK7, SEC24B, OCIAD2, MACROH2A1, CLIC5, AHCY, CIRBP,
HNRNPDL, SUPT5H, ARCN1, DPYSL2, ANAPC1, ATP5PD, EIF4G1, TPM1, MMP2, MGMT, LZTR1, CRISPLD2, VPS28, SRPRB, TRIM45, SUMO1, STX4, MMRN1, TNRC6B, RAB2A, KRT32, TMED2, PRDX3, UBC, PRDX6,
SEC61A1, CHMP2A, LOX, ANXA6, SAR1A, HBG2, SEC23A, NOLC1, ICAM1, NPHP4, COX4I1, PPT1, SMU1, PEX10, DOCK2, PIK3R3, ETV6, DMAP1, CSTB, PSMD6, TUBA8, SAR1B, RBM3, UBE2Q1, RBM17,
DHRS7, EXOSC6, RBM12B, PWP1, ADAR, ATP1A2, ST13, ACTB, RBMXL1, HBD, TEFM, CCT2, IPO4, HSPA2, POLR2B, PRKCI, CCT5, BCL2L2-PABPN1, KRT10, SART1, FOXK1, SPR, RPS6KA4, PSMB1, COPS6,
KCNAB1, MAGEE2, ARPC1A, DDOST, RPL19, UNC80, HDLBP, FAM91A1, PRSS1, PDXK, MED9, SKA1, GNB1, RPL27, H2AJ, MRPL16, CDK1, RPA2, UBN1, ATP5MF, ABHD12, PKP1, PUM2, CAT, HSD17B4,
RBM4B, DDX18, ACTL6A, PCCB, SVIL, MSH6, UBE2NL, SNRPD1, MARK2, MOB1B, RPS5, TFG, RPLP1, HM13, MACROD1, CNBP, RAB11B, CNOT1, HIRIP3, SMC4, ACTC1, PEX2, PYGL, NUCLEOLIN, PURA,
NPM1, GFAP, DBN1, HEATR1, FN1, PFKP, DUT, GTF3C3, WAPL, RRBP1, HNRNPA2B1, HIC2, ARR3, STAT5B, SNU13, TRA2A, ESYT2, GSTO1, MBNL1, PTGES3, RPL6, LETM2, MPRIP, NDUFV2, TBK1,
MED27, RAB3GAP2, UCHL5, GTF3C5, ESYT1, UACA, CSN2, ITSN2, UBA5, SLC37A4, TMED9, ARPC5L, PHB2, MED12L, CDSN, SPATA7, STUB1, IGHG1, NUP37, DYNC2H1, TUBB4A, MYO3B, PGRMC2, SUN2, TRRAP,
LONP1, B3GNT1, DDX23, SHOC2, PRDX2, SKIC8, NUAK1, CRKL, HBE1, RAD50, SMARCD1, HNRNPA0, EXOSC3, INTS3, ATG4A, PRPH, CTBP1, POLR3E, CNOT12, EXOSC2, CCDC85C, MYO1C, PRPF8, DAB2, SPRTN,
SACM1L, FLG, GAK, TRIM28, IRGQ, PSMD3, HELLS, KRT4, TBC1D15, PSTPIP2, SMC1A, PLP2, NOP10, EHD1, HTRA1, UQCRC2, H2BC21, RBM15B, KEAP1, RPL10L, COPG1, UCK2, CHD7, CKMT1A, PSMA3,
INTS1, PAFAH1B3, EEF1A1P5, SAG, PIK3CA, RPL28, VAMP8, PEX14, PPP2R2D, LRP11, CAP1, MMS19, RPS24, RPS14, THAP1, RBM25, RNF130, MAIP1, RBBP5, ZBTB1, CPNE1, GP1BB, DNAAF4, TAOK1, FYTTD1,
FTO, AK2, SNRPB, FLII, GANAB, H2AC6, ARHGEF2, GID8, ALDOC, KNDC1, HCFC2, NOMO1, SNRPB2, EHMT1, GRB2, OBSL1, EIF2B4, TYMS, TMX1, LRRC1, ZBTB7C, PSMB2, LEO1, AP1B1, PGM2,
SDF2L1, PLOD3, GPC6, PSMC1, SAFB, NAT10, KRT19, PRDX4, S100A7, HACD3, CNP, RAD23B, TUBG1, EPHX1, BTK, FBL, MTAP, LMNB1, ATP5F1D, SDCBP, HNRNPC, COXFA4, GPS2, RAB5C, AJUBA,
MRPS27, PRKN, NQO1, EIF4A3, MRPL12, LUC7L2, TAF12, MRPL13, PEBP1, NLRX1, PRRC2C, TIMMDC1, GULP1, CSNK2B, HIRA, NEDD4, ASNS, MLLT11, RPL35, ERH, DGKZ, FAM186B, IPO7, SERTAD4, MAP1A,
TFAM, PTK2B, GLA, CALR, RBM7, CLPB, CDK19, MAPK1, PAICS, RPL7A, ABCE1, HSPA1L, EZR, CIZ1, SRP68, STK10, INTS12, MEMO1, AGPS, NOC3L, RPL13A, SUPT16H, ERP44, SHMT1, RBM39,
WWP2, IMPDH2, JUP, H2AC25, MSH2, ABCF3, VGF, HIP1R, MCM7, PDRG1, DDX39A, EIF3C, ZNF510, PSMD11, MAGED1, GUK1, H2BC7, SNRPD3, HSP90AB2P, MCM4, RBM10, GDPD1, GARS1, PLEC, SPTA1,
EIF2S2, MYBBP1A, NUP93, FLNC, PDE4D, PTGR3, RXRB, ILK, TNPO3, OXSR1, MTDH, TSR2, APOBEC3B, EPS15L1, LAMB2, TRPV4, H4C6, USP48, KPNB1, ATP5PB, SRP72, PUF60, PRKRA, KIFBP, BIN1,
TUBB1, FBXO25, EXOSC9, PRP4K, RNF2, YARS1, PCMT1, RPL14, TK1, PA2G4, ANGPT2, NCOA5, NKTR, RBBP6, POT1, SPTLC1, AKT1, SF3B3, DNAJC10, ATP2A2, G6PD, HERC2, NEFM, PRKAR1B, BSG,
NBPF8, ITPK1, DCAF1, SQOR, ANKRD17, CLASP1, MCTS1, GPAT4, SLC25A11, NDUFA2, SLC25A6, MYO6, RFC3, USP15, PUM1, C8orf33, RPTN, LMO7, CLTC, RPL23A, DRG1, CUL2, UCHL1, KRT82, EIF3A,
CDC23, SEPTIN7, AP2M1, H1-5, ALG1, ARRB2, PRKACA, BAX, XPOT, TGM3, CPSF2, SSR1, IGHG2, RAVER1, GSPT1, KRT76, RRS1, IKBKE, MOB1A, RPL3, CYP4Z2P, LARP1, MAP4, LGALS7B, PRPF31,
ACOT13, TWF2, SEC31B, YWHAG, CBR1, BZW1, NUP107, DNAJB1, FAU, KRT17, PPP2R5C, GAR1, ZNF326, PCCA, NUFIP2, ORC2, YWHAE, TUBA1A, SRRT, TTLL12, DNAJA2, DYNLL1, KRT31, ARF5, ZYX,
MAN1B1, API5, PCP4L1, H2AC14, DIAPH3, METTL13, S100A16, EXOSC4, ATAD3B, MON2, PKN2, AP3D1, MGST3, MAG, U2SURP, OGT, ERLIN1, WIZ, ANXA1, RACK1, PRPF3, NOM1, KYNU, STAB1, NUP153,
NIPSNAP2, RAB7A, H2BC11, PAK4, ANLN, TMEM160, CPNE3, LYPLAL1, PKP3, DPM1, WDR11, NIPSNAP1, CCT7, PDAP1, YWHAZ, DOCK5, GATAD2B, TF, TRIM25, NAP1L4, NFKB1, PPL, CLIC2, NOMO3, NASP,
CDK5RAP2, RPS11, COX17, GDI1, CAPZB, PRKAA2, MAP1LC3A, ARL8B, EPDR1, USP34, AARS1, H2BC12L, LDHAL6A, MCM5, CLPX, OLA1, ATP1B3, PSMA4, KBTBD6, IQSEC1, CAMK2G, PPP6R3, ATR, VASP, BSN,
SRSF5, PRKCSH, COX5A, CAVIN1, RPL31, ABAT, RPL5, QPCT, PLOD1, PDIA4, EIF2S3, INTS6, EIF5, NACA, RHBDD2, KPNA2, TNRC6A, SNUPN, CDK4, DNAJC7, PRPS2, DNAJA4, KIF5B, TUFM, ANKFY1,
STBD1, LGALS1, CYB5R3, SLC25A19, MYL12A, ANXA7, MKI67, ATAD1, MSN, BUB3, SACK1H, STK4, INTS8, G3BP2, GSK3A, ARRB1, RAD18, BAG2, POF1B, EXOC2, PRKCA, ARHGEF1, MDM2, TECR, TAF9,
SURF4, RBM4, CHD1L, SPTAN1, TCP11L1, THOC6, RPN1, SUGT1, NOP56, MED23, M6PR, H3C2, PIM1, KYAT3, ZMPSTE24, UBE2M, GTPBP4, CARM1, MORF4L2, PPP2CA, SIK2, CORO1B, BZW2, YBEY, UQCRC1,
DOCK1, PRMT5, QDPR, PAN2, GLRX3, CCDC47, SDHB, NUP98, TPX2, GYS1, NEK1, ARL2, CYB5R4, SNAPC4, STXBP3, KRT81, XPO5, NUF2, PAFAH1B2, PSMB5, PDIA6, PKM, CSNK2A1, NUDC, NARS1,
PPP3CA, COMT, KRT7, ALYREF, ADNP, SFN, QARS, TARS2, ITGA4, ACTA2, FNIP1, MAP7, VDAC1, ENO3, SNRPA, EIF4A1, CAND1, SDF4, HSPE1, RPL29, CCDC124, UBE2N, CDK9, PPP1R9B, SERPINA12,
PBRM1, GCN1, RTN4, UBB, AIFM1, CDCA4, CUL9, DNAJB11, SRSF7, NELFCD, CCNC, CHD8, SIN3A, EPB41L3, AICDA, TP53BP1, RNPS1, AGO1, RPLP0P6, NAPA, TUBB, SDC3, TTC4, TBL1XR1, MAMDC2,
SCRIB, SH3BGRL2, INTS13, ARFGEF1, RAB39A, HSDL2, COASY, RBBP4, GLUD1, GOLGB1, DNM2, GATAD2A, CSNK1A1, BRIX1, MED14, KRT75, IQGAP3, SLC25A13, HNRNPA1L2, MAGED2, HPRT1, GM2A, PPM1D, VAPA, RRP12,
SFI1, KRT78, TNK1, EXOC7, SF3A3, FASN, CUL5, DAZAP1, ATRX, PRKAR2A, CAB39, SEC22B, CANX, NUP88, RCN2, IQGAP1, PSMB4, ACAA1, DDX5, BPNT1, TPM4, MTHFD1L, UBE2K, NPEPPS, SEC24C,
PTPN11, LAS1L, CDC5L, CBX3, RPS6, IGF2BP2, RPS19, FAF1, H2BC18, MAPRE1, EPN1, PSMC2, NEDD8, DDX3X, KLHL12, ATP5PF, PHF5A, FHOD1, CRK, PAFAH1B1, NIF3L1, KIDINS220, FAM120A, TTN, GRSF1,
IST1, SRSF6, MTPN, EPB41, SPRR2A, SUMO2, UBE2S, TTK, SCIN, NCAPH, ANP32A, ETF1, PPIH, MRPS6, ACTN4, TPM3, LYPLA2, CLTB, CLN6, MYO1A, MDH1, TBC1D2B, IGF2BP1, EIF3I, TMED7,
NECAP2, MAP1S, RANBP6, DLAT, ZNG1F, NME2, MRPS23, SMURF1, MAP3K7, SYNPO, ARPC4, LRRC15, SLC39A7, YLPM1, UBE4B, MACF1, CYP2C8, CBR3, ZNF516, NUP205, KPNA1, CCNT1, SNRNP27, SNRPE, SKIC3,
SKP1, WBP2, MAP2K3, SPRR2B, PLK1, RPL11, EDC4, SERPINB3, SNRNP40, RANBP1, PFKFB3, RPL10, MAP2K4, USP11, TFRC, HSPG2, IPO8, S100A6, STT3A, PPP2CB, FAF2, KLHDC2, HCFC1, SMAD6, HSPA6,
ATP5MG, ZC3H4, DARS2, HDAC6, HSD17B12, LRPPRC, USP26, MAPK14, CDIPT, HNRNPH3, MYOCD, SMN2, MRTO4, HADH, DDX19B, TCOF1, RPF2, GPRC5A, NFKB2, MRPS14, EIF4G3, TPI1, ERCC1, ACTA1, TOR1AIP1,
COPB1, ZRANB2, ITGB4, DNM1L, HNRNPM, MEX3C, SDHA, ATM, MARK4, HLA-B, ZC3HAV1, GOLGA7, KCNH2, MACC1, CPSF4, RIOK1, CUL4B, FLNA, DNAJB12, CARD10, LRRC59, RPS13, TMEM33, PGK1, GTF3C6,
IDS, AHNAK, SPECC1, SLC25A5, GPI, TTI1, ABLIM1, P4HB, USP24, SPTBN1, KRT35, MTR, APOE, RTRAF, YY1, IPO5, GMFB, SLC25A10, UTRN, RBBP7, CHEK1, EIF3D, MYCBP2, H1-4, SRP54,
DSC2, CAMK2D, AP2A2, PRPF39, AP3B2, POLR1F, ENO2, RPS23, H3-4, NTPCR, PLS3, AKR1C1, RANBP9, WDR33, SF3A2, DIAPH2, RFX1, MDH2, ARFGEF2, TUBA4A, PPID, TUBG2, NSDHL, RAB3C, NUP188,
DYNC1LI1, BUB1B, SLC5A3, ATP1A1, PPFIA1, SHC1, YEATS4, BOLA2, FIS1, HAUS2, H2BC15, TGM2, IDH1, AP1G1, LAGE3, DEPDC7, CUL3, ANAPC2, CHD4, LMNA, CPT2, WDR45B, EXOC3, LIN7A, PLCB3,
ROCK2, IARS1, LGALS3BP, EIF4E, GOT1, KRT73, EIF5B, PPP6C, EIF6, HBA2, COPS3, RTCB, MSR1, MLEC, TNS2, YES1, GPC4, DDX17, GTF3C4, DYNC1LI2, PCNA, ZNF207, AURKB, BMP2K, NOP58,
TRIM11, MOGS, SRP14, PYCR2, LYAR, SMARCA2, PPP1CA, FNTA, CD81, CLINT1, UBR4, MED25, WDFY3, KDM1A, EEF2, CFL1, PPP2R1B, HEBP2, EEF1B2, H1-0, CMAS, TBCD, ACACB, DHX36, SNRNP70,
SERPINB2, DSG1, INPPL1, CAMK1D, TCP1, HECTD1, ARPC5, GRB10, THRAP3, GSK3B, AZGP1, PEA15, IQCB1, LDHA, VPS51, SCYL2, PSMA5, RBM28, CHCHD3, MLF2, NCBP1, AGL
